Factor: CREBL2 (cAMP responsive element binding protein like 2)
Species: Homo sapiens
Database: GTRD 20.06
Method: at least one ChIP-seq meta-cluster of the factor in the promoter, -1000 to +100 bp from the transcription start site

Bound genes (15):
RASGRF2 LINC02251 LRRC27 SCNN1A SGK2 ENSG00000239332 ENSG00000249960 FLJ40288 ENSG00000279599 ENSG00000283138 FGD3 ENSG00000261102 MTFR1L FCRL1 ENSG00000259586
